Disease: Skin symptom
Species: Homo sapiens
Database: DisGeNET, all sources
UMLS: C0586407
Class: Sign or Symptom

Score below 0.1, mostly text-mined (19):
IFIH1, ELN, FECH, FLG, GRN, IFNG, IL4, KIT, KRT14, SH2D1A, PCOS1, CCL17, SST, TNF, XPA, PNPLA6, TSLP, IL17F, PNPLA1
